microRNA set: glycerol-3-phosphate dehydrogenase [NAD(P)+] activity (GO:0047952)
Species: Mus musculus
Database: miEAA, GO Annotations indirect mature

microRNAs (2):
mmu-miR-103-3p, mmu-miR-124-3p
